Organism: Homo sapiens
Source: Gene Ontology annotations
Aspect: molecular function
Evidence codes: IDA direct assay; IEA electronic annotation; TAS traceable author statement

Genes annotated directly (5):
- INPP5F (inositol polyphosphate-5-phosphatase F): enables, IDA PMID:25869669; TAS; IEA
- OCRL (OCRL inositol polyphosphate-5-phosphatase): enables, TAS
- SACM1L (SAC1 like phosphatidylinositide phosphatase): enables, TAS; IEA
- SYNJ1 (synaptojanin 1): enables, TAS
- SYNJ2 (synaptojanin 2): enables, TAS

Further genes annotated to more specific terms (5):
PIP4P1 INPP4B INPP4A PIP4P2 FIG4

GO term: phosphatidylinositol phosphate 4-phosphatase activity
Catalysis of the removal of the 4-phosphate group of a phosphatidylinositol phosphate.
Identifier: GO:0034596
Synonyms: phosphoinositide 4-phosphatase activity; PI(4)P-phosphatase activity; PI4P-phosphatase activity; PtdIns4P-phosphatase activity
Parent terms: is a phosphatidylinositol phosphate phosphatase activity
Child terms with annotated genes: phosphatidylinositol-3,4-bisphosphate 4-phosphatase activity (2); phosphatidylinositol-4,5-bisphosphate 4-phosphatase activity (2); phosphatidylinositol-4-phosphate phosphatase activity (5)
